sucrose:proton symporter activity
Aspergillus nidulans FGSC A4, Gene Ontology annotations

Enables the transfer of a solute or solutes from one side of a membrane to the other according to the reaction: sucrose(out) + H+(out) = sucrose(in) + H+(in).

Identifier: GO:0008506
Synonyms: sucrose:hydrogen symporter activity
Parent terms: is a carbohydrate:proton symporter activity; is a sucrose:monoatomic cation symporter activity
Aspect: molecular function
Evidence codes: IBA biological aspect of ancestor

Genes annotated directly (2):
- ANIA_02289 (putative sucrose transporter): enables, IBA
- ANIA_02982 (putative sucrose transporter): enables, IBA
